Organism: Danio rerio
Source: Alliance of Genome Resources disease annotations
Evidence codes: IEA electronic annotation

Associated genes (10):
- dym (dymeclin): implicated via orthology, IEA based on DYM (Hsa)
- rab10 (RAB10, member RAS oncogene family): implicated via orthology, IEA based on SEC4 (Sce)
- rab12 (RAB12, member RAS oncogene family): implicated via orthology, IEA based on SEC4 (Sce)
- rab13 (RAB13, member RAS oncogene family): implicated via orthology, IEA based on SEC4 (Sce)
- rab3aa (RAB3A, member RAS oncogene family, a): implicated via orthology, IEA based on SEC4 (Sce)
- rab3ab (RAB3A, member RAS oncogene family, b): implicated via orthology, IEA based on SEC4 (Sce)
- rab3b (RAB3B, member RAS oncogene family): implicated via orthology, IEA based on SEC4 (Sce)
- rab3db (RAB3D, member RAS oncogene family, b): implicated via orthology, IEA based on SEC4 (Sce)
- rab8a (RAB8A, member RAS oncogene family): implicated via orthology, IEA based on SEC4 (Sce)
- rab8b (RAB8B, member RAS oncogene family): implicated via orthology, IEA based on SEC4 (Sce)

Further genes annotated to more specific terms (1):
rab33ba

Disease: Dyggve-Melchior-Clausen disease
A spondyloepimetaphyseal dysplasia characterized by clawed fingers, platyspondyly of the spine, abnormalities of the iliac crest, intellectual disability and mucopolysaccharide in the urine that has material basis in homozygous or compound heterozygous mutation in the DYM gene on chromosome 18q21.
Identifier: DOID:0111167
Synonyms: DMC; DMC disease; Dyggve-Melchior-Clausen syndrome; Dyggve-Melchior-Clausen syndrome X linked; pseudo-Morquio disease type I
Parent terms: is a autosomal recessive disease; is a spondyloepimetaphyseal dysplasia; is a intellectual disability; is a syndrome; is a Dwarfism
Child terms with annotated genes: Smith-McCort dysplasia (11)
